Set: truncated APC mutants destabilize the destruction complex
Species: Homo sapiens
Database: Harmonizome dataset Reactome Pathways 2014
Link: http://www.reactome.org/PathwayBrowser/#/R-HSA-4839744
Set type: pathway

Genes (82):
PSMD7, TLE3, PSMB8, AXIN2, PSMD1, TCF7L1, PPP2R1A, PSMD4, CUL1, PSME3, UBC, PSMC3, RBX1, PSMA3, PSMF1, PSMB4, PSMA5, FRAT1, PPP2R1B, CTBP2, PSMB2, PSMA6, CSNK1A1, PSMD5, RPS27A,
PSMB1, PSMA1, PSMB11, TLE5, PSMC5, PPP2R5A, APC, PSMC1, PSME1, UBB, PSMD8, PSMA7, SKP1, BTRC, PSMA8, PSMD10, TCF7L2, PSMD6, PSMD13, CTNNB1, PSMD11, PPP2R5C, TLE4, PSMD12, PPP2CA,
LEF1, PSMB7, PSMD14, PPP2R5E, AMER1, TLE1, PSMB3, PSMB6, PSMA4, GSK3B, TLE2, AXIN1, PSMC6, PSMD9, PSMD2, CTBP1, TCF7, PSMB10, PSMA2, PPP2R5B, PSME4, UBA52, FRAT2, PSME2, PSMD3,
PSMB5, PSMB9, PSMC4, HDAC1, PPP2CB, PPP2R5D, PSMC2
